HLA-DQA2 (Homo sapiens): relations recorded in curated interaction databases

HLA-DQA2 interacts with CD4 (BIND/HPRD) [PMID 11535811]; HLA-DQA1 (BioGRID) [PMID 33961781]; HLA-DQB1 (HPRD) [PMID 9036956]; INS (HPRD) [PMID 11376336]; LHFPL5 (IntAct/BioGRID) [PMID 32296183].